Disease: nemaline myopathy 5C
Species: Rattus norvegicus
Database: Alliance of Genome Resources disease annotations
Description: A nemaline myopathy that has material basis in autosomal dominant inheritance of a homozygous or compound heterozygous mutation in the TNNT1 gene on chromosome 19q13.
Identifier: DOID:0081375
Synonyms: NEM5C; NEMALINE MYOPATHY 5C, AUTOSOMAL DOMINANT
Parent terms: is a autosomal dominant disease; is a nemaline myopathy 5
Evidence codes: IEA electronic annotation

Associated genes (1):
- Tnnt1 (troponin T1, slow skeletal type): implicated via orthology, IEA based on TNNT1 (Hsa)
